Organism: Danio rerio
Source: ZFIN single-gene phenotypes, by affected structure or process
Aspect: zebrafish anatomy

Genes whose perturbation gives this phenotype (4):
- foxd3 (forkhead box D3): (decreased distribution) foxd3<ct110aGt/+>; foxd3<ct110aRGt/+> ZDB-PUB-190322-17
- chd7 (chromodomain helicase DNA binding protein 7): (decreased amount) TU + MO8-chd7 ZDB-PUB-160716-5
- rnf2 (ring finger protein 2): (decreased distribution) rnf2<ihb806/ihb806> (AB) ZDB-PUB-220921-1
- cygb1 (cytoglobin 1): (decreased amount) cygb1<sud20/sud20> (RW) ZDB-PUB-201229-21; (decreased distribution) cygb1<sud20/sud20> (RW) ZDB-PUB-201229-21

Phenotype: neural plate border
Region of the neural plate that will give rise to the neural crest. The neural plate border includes progenitors for the dorsal neural tube, the neural crest, and placodes. It is a broad competence domain, established between neural and non-neural ectoderm within which subtle and sequential cell autonomous and non-cell autonomous molecular interactions will progressively define the neural crest fate from adjacent dorsal neural fates.
Identifier: ZFA:0007082
Parent terms: is a anatomical entity; is a portion of tissue; part of neural plate
